Chronic Obstructive Airway Disease
Homo sapiens, DisGeNET, curated associations

UMLS: C0024117
Class: Disease or Syndrome

Associated genes (33):
- MMP1 (matrix metallopeptidase 1): score 0.90; CTD, GENOMICS_ENGLAND; 0 papers
- HMOX1 (heme oxygenase 1): score 0.70; CTD; 0 papers
- SFTPD (surfactant protein D): score 0.70; CTD; 1 papers
- HDAC2 (histone deacetylase 2): score 0.60; CTD; 2 papers
- MMP9 (matrix metallopeptidase 9): score 0.60; CTD; 1 papers
- TGFB1 (transforming growth factor beta 1): score 0.60; CTD; 1 papers
- SERPINA1 (serpin family A member 1): score 0.50; CTD; 2 papers
- FAM13A (family with sequence similarity 13 member A): score 0.50; CTD; 2 papers
- DSP (desmoplakin): score 0.42; CTD; 1 papers
- ELN (elastin): score 0.40; CTD; 1 papers
- EPHX1 (epoxide hydrolase 1): score 0.40; CTD; 1 papers
- IL6 (interleukin 6): score 0.40; CTD; 1 papers
- CXCL8 (C-X-C motif chemokine ligand 8): score 0.40; CTD; 3 papers
- TNF (tumor necrosis factor): score 0.40; CTD; 2 papers
- MTCL1 (microtubule crosslinking factor 1): score 0.40; CTD; 1 papers
- EEFSEC (eukaryotic elongation factor, selenocysteine-tRNA specific): score 0.40; CTD; 1 papers
- NOS3 (nitric oxide synthase 3): score 0.38; CTD; 1 papers
- CYP1A1 (cytochrome P450 family 1 subfamily A member 1): score 0.37; CTD; 1 papers
- SOD3 (superoxide dismutase 3): score 0.37; CTD; 2 papers
- FOXO3 (forkhead box O3): score 0.35; CTD; 1 papers
- NOS2 (nitric oxide synthase 2): score 0.35; CTD; 1 papers
- CXCL1 (C-X-C motif chemokine ligand 1): score 0.34; CTD; 1 papers
- CYP1A2 (cytochrome P450 family 1 subfamily A member 2): score 0.33; CTD; 1 papers
- HTR2A (5-hydroxytryptamine receptor 2A): score 0.33; CTD; 1 papers
- TRPV4 (transient receptor potential cation channel subfamily V member 4): score 0.33; CTD; 1 papers
- TP53 (tumor protein p53): score 0.32; CTD; 1 papers
- RAPGEF3 (Rap guanine nucleotide exchange factor 3): score 0.32; CTD; 1 papers
- KLF5 (KLF transcription factor 5): score 0.31; CTD; 1 papers
- CD8A (CD8 subunit alpha): score 0.31; CTD; 1 papers
- CXCL2 (C-X-C motif chemokine ligand 2): score 0.31; CTD; 1 papers
- MMP14 (matrix metallopeptidase 14): score 0.31; CTD; 1 papers
- TNNT2 (troponin T2, cardiac type): score 0.31; CTD; 1 papers
- MIR218-2 (microRNA 218-2): score 0.30; CTD; 1 papers
